microRNA set: CHST6
Species: Homo sapiens
Database: miEAA, miRTarBase mature

microRNAs (75):
hsa-miR-3614-3p hsa-miR-6512-3p hsa-miR-378a-5p hsa-miR-5010-5p hsa-miR-8079 hsa-miR-769-3p hsa-miR-4698 hsa-miR-6728-5p hsa-miR-652-3p hsa-miR-6870-5p hsa-miR-575 hsa-miR-4793-3p hsa-miR-640 hsa-miR-371a-5p hsa-miR-6790-3p hsa-miR-450b-3p hsa-miR-4486 hsa-miR-124-3p hsa-miR-1275 hsa-miR-4252 hsa-miR-616-5p hsa-miR-4696 hsa-miR-6504-3p hsa-miR-7703 hsa-miR-7151-3p
hsa-miR-5089-5p hsa-miR-766-3p hsa-miR-6513-3p hsa-miR-4649-5p hsa-miR-1227-3p hsa-miR-5186 hsa-miR-4723-5p hsa-miR-4768-3p hsa-miR-637 hsa-miR-506-5p hsa-miR-4665-5p hsa-miR-371b-5p hsa-miR-4537 hsa-miR-5698 hsa-miR-4433a-3p hsa-miR-6729-5p hsa-miR-4662b hsa-miR-4432 hsa-miR-5589-5p hsa-miR-4426 hsa-miR-335-5p hsa-miR-3973 hsa-miR-372-5p hsa-miR-4676-5p hsa-miR-5581-5p
hsa-miR-619-5p hsa-miR-625-5p hsa-let-7c-5p hsa-miR-6821-3p hsa-miR-6789-3p hsa-miR-661 hsa-miR-4731-5p hsa-miR-548l hsa-miR-4297 hsa-miR-6852-5p hsa-miR-6720-5p hsa-miR-505-5p hsa-miR-1245a hsa-miR-6747-3p hsa-miR-7111-5p hsa-miR-4647 hsa-miR-550b-2-5p hsa-miR-6849-3p hsa-miR-373-5p hsa-miR-4438 hsa-miR-451b hsa-miR-508-5p hsa-miR-4525 hsa-miR-4522 hsa-miR-6513-5p
